Organism: Canis lupus familiaris
Source: Gene Ontology annotations
Aspect: biological process
Evidence codes: IEA electronic annotation

Genes annotated directly (1):
- ABHD6 (abhydrolase domain containing 6, acylglycerol lipase): involved in, IEA

GO term: regulation of retrograde trans-synaptic signaling by endocanabinoid
Any process that modulates the frequency, rate or extent of retrograde trans-synaptic signaling by an endocannabinoid.
Identifier: GO:0099178
Parent terms: is a regulation of trans-synaptic signaling
Regulates: regulates retrograde trans-synaptic signaling by endocannabinoid
